Organism: Homo sapiens
Source: miEAA, GO Annotations indirect mature

microRNAs (48):
- hsa-miR-1343-5p
- hsa-miR-4665-5p
- hsa-miR-98-5p
- hsa-miR-6870-5p
- hsa-miR-30e-5p
- hsa-miR-4794
- hsa-miR-4723-5p
- hsa-miR-3175
- hsa-miR-4525
- hsa-miR-4306
- hsa-miR-7111-5p
- hsa-miR-6756-3p
- hsa-miR-124-3p
- hsa-miR-3714
- hsa-miR-8085
- hsa-miR-5011-3p
- hsa-miR-5698
- hsa-miR-515-5p
- hsa-miR-6826-3p
- hsa-miR-3679-3p
- hsa-let-7b-5p
- hsa-miR-939-5p
- hsa-miR-30c-5p
- hsa-miR-4644
- hsa-miR-4327
- hsa-miR-3613-3p
- hsa-miR-6069
- hsa-miR-3910
- hsa-miR-6731-5p
- hsa-miR-5010-5p
- hsa-miR-519d-5p
- hsa-miR-519e-5p
- hsa-miR-506-3p
- hsa-miR-328-3p
- hsa-miR-198
- hsa-miR-6847-5p
- hsa-miR-4257
- hsa-miR-664a-5p
- hsa-miR-185-5p
- hsa-miR-625-5p
- hsa-miR-5695
- hsa-miR-6763-5p
- hsa-miR-1275
- hsa-miR-874-5p
- hsa-miR-3150a-3p
- hsa-miR-3127-3p
- hsa-miR-561-3p
- hsa-miR-6825-5p

microRNA set: chylomicron assembly (GO:0034378)
